# dna-activated-protein-kinase

Organism: Homo sapiens
Source: Harmonizome dataset Phosphosite Textmining Biological Term Annotations
Set type: biological term
Association: protein-biological term associations by occurrence of biological term in abstracts of publications describing phosphosite on protein
Measurement: association by text-mining

Genes (50):
FOXO3, XRCC4, H2AX, RASSF1, NBN, AKT1, TP53, USF1, IGFBP3, RELA, NR3C1, DCLRE1C, HNRNPU, MRE11, TP53BP1, WRN, CHEK1, FOXO4, RPS6KB1, NFKB1, NFKBIA, XRCC6, BRCA1, PNKP, PDX1,
FUS, NHEJ1, ATM, FOXA2, GSK3B, RAG2, SRF, LIG4, BID, CASP2, PRKDC, XRCC1, H3C1, RAD17, XRCC5, ATR, TDP1, IRF3, RPA2, STK11, SMC1A, EIF4EBP1, AIRE, PNPT1, CHEK2
